Organism: Drosophila melanogaster
Source: Gene Ontology annotations
Aspect: molecular function
Evidence codes: IDA direct assay; ISS sequence or structural similarity

Genes annotated directly (2):
- CG34310 (uncharacterized protein): enables, IDA (part of mitochondrion organization) PMID:41277184
- CG46280 (uncharacterized protein): enables, ISS

GO term: mitochondrion-mitochondrion outer membrane tether activity
The binding activity of a molecule that brings together two mitochondrion membranes via membrane lipid binding or by interacting with a mitochondrial outer membrane protein, to establish or maintain the localization of the mitochondrion.
Identifier: GO:0160204
Parent terms: is a membrane-membrane adaptor activity
